Organism: Drosophila melanogaster
Source: Gene Ontology annotations
Aspect: biological process
Evidence codes: IBA biological aspect of ancestor; IDA direct assay; IEA electronic annotation; IEP expression pattern; IGI genetic interaction; IMP mutant phenotype; ISS sequence or structural similarity; NAS non-traceable author statement; TAS traceable author statement

Genes annotated directly (113):
- ttk (tramtrack): involved in, IDA PMID:15306652; IGI with HDAC1 PMID:19129218
- Su(var)205 (Suppressor of variegation 205): involved in, NAS PMID:12771122
- tey (teyrha-meyrha): involved in, IMP PMID:20504957
- tsh (teashirt): involved in, IMP PMID:11429289
- arx (asterix): involved in, IMP PMID:23913921
- Mi-2 (Mi-2): involved in, IGI with hb PMID:9836641
- CtBP (C-terminal Binding Protein): involved in, IMP PMID:12748300; IDA PMID:17972097; IEA
- CTCF (CTCF): involved in, IDA PMID:15678159; IDA PMID:19210964
- rhea (rhea): involved in, IMP PMID:15852002
- mip120 (Myb-interacting protein 120): involved in, NAS PMID:15545624
- mip40 (Myb-interacting protein 40): involved in, NAS PMID:15545624
- Ote (Otefin): involved in, IMP PMID:18410727
- al (aristaless): involved in, IMP PMID:15733670
- pzg (putzig): involved in, IGI with mrt PMID:30208321
- run (runt): involved in, IMP PMID:20462957
- Kr (Kruppel): involved in, IDA PMID:12748300
- erm (earmuff): involved in, IMP PMID:24550111
- Sfmbt (Scm-related gene containing four mbt domains): involved in, IDA PMID:16618800; IBA
- pnr (pannier): involved in, TAS PMID:12119094
- Su(z)12 (Su(z)12): involved in, NAS PMID:12408863
- odd (odd skipped): involved in, IDA PMID:9806933
- lncRNA:bxd (bithoraxoid): involved in, IEP PMID:17174895
- sna (snail): involved in, IMP PMID:24402316
- insv (insensitive): involved in, IDA PMID:23468431; IDA PMID:25561495
- gcl (germ cell-less): involved in, TAS PMID:12655640
- aop (anterior open): involved in, IMP PMID:8033205
- NC2alpha (Negative Cofactor 2alpha): involved in, IDA PMID:11062130
- CoRest (CoRest): involved in, IDA PMID:15306652; IBA
- Su(H) (Suppressor of Hairless): involved in, TAS PMID:12419199
- Gsc (Goosecoid): involved in, NAS PMID:11691830
- su(sable) (suppressor of sable): involved in, IDA PMID:15082769; IMP PMID:15082769; IEA
- cas (castor): involved in, IMP PMID:9436984
- lolal (lola like): involved in, IGI with Pc PMID:12556479; IMP PMID:12556479
- dsx (doublesex): involved in, NAS PMID:12508274
- sob (sister of odd and bowl): involved in, ISS PMID:8878683
- kis (kismet): involved in, IMP PMID:21146514
- tin (tinman): involved in, TAS PMID:12027431
- CG6843 (uncharacterized protein): involved in, ISS; IBA; IEA
- emc (extra macrochaetae): involved in, IDA PMID:7821225; IEA
- Psc (Posterior sex combs): involved in, NAS PMID:28778878
- Dsp1 (Dorsal switch protein 1): involved in, IDA PMID:9636147
- B-H1 (BarH1): involved in, IGI with Lim1 PMID:15733670; IMP PMID:15733670
- Sce (Sex combs extra): involved in, NAS PMID:28778878
- pho (pleiohomeotic): involved in, IDA PMID:10644409; IDA PMID:16618800
- Tgi (Tondu-domain-containing Growth Inhibitor): involved in, IDA PMID:23999857; IBA
- Iswi (Imitation SWI): involved in, IMP PMID:18786525
- Acf (ATP-dependent chromatin assembly factor large subunit): involved in, IMP PMID:18786525
- usp (ultraspiracle): involved in, TAS PMID:10920384
- Ino80 (INO80 complex subunit): involved in, IMP PMID:24468295
- HDAC1 (Histone deacetylase 1): involved in, IEP PMID:11080159; NAS PMID:11691830; IGI with ttk PMID:19129218
- Caf1-55 (Chromatin assembly factor 1, p55 subunit): involved in, NAS PMID:15545624; IGI with mrt PMID:30208321
- esg (escargot): involved in, IDA PMID:7958894
- Lim1 (LIM homeobox 1): involved in, IGI with B-H1 PMID:15733670
- crol (crooked legs): involved in, IMP PMID:18614577
- gro (groucho): involved in, IGI with Myc PMID:17898168; IDA PMID:19460168
- kni (knirps): involved in, IDA PMID:19805071; IDA PMID:9811580
- per (period): involved in, IDA PMID:17452449; IDA PMID:19402744
- E(z) (Enhancer of zeste): involved in, IDA PMID:11571280; NAS PMID:12408863; IDA PMID:12697833; IBA
- e(y)3 (enhancer of yellow 3): involved in, IMP PMID:15616585
- ush (u-shaped): involved in, IDA PMID:9367990
- rn (rotund): involved in, IMP PMID:19176582
- Charon (charon): involved in, IMP PMID:27631699
- ebi (ebi): involved in, IMP PMID:22666340
- nvy (nervy): involved in, IEA; IBA
- pgc (polar granule component): involved in, IDA PMID:18575576
- ph-p (polyhomeotic proximal): involved in, IMP PMID:21177970; NAS PMID:28778878; IBA
- knrl (knirps-like): involved in, IDA PMID:9811580
- mip130 (Myb-interacting protein 130): involved in, NAS PMID:15545624
- Dp (DP transcription factor): involved in, NAS PMID:15545624
- E2f2 (E2F transcription factor 2): involved in, TAS PMID:14616073; IDA PMID:15456884; NAS PMID:15545624; IDA PMID:9792788
- Bin1 (Bicoid interacting protein 1): involved in, IDA PMID:11455422; IGI with Kr PMID:19049982; IEA; IBA
- Sox15 (Sox box protein 15): involved in, IMP PMID:19176582
- edl (ETS-domain lacking): involved in, IGI with pnt PMID:12874129; IGI with pnt (part of negative regulation of epidermal growth factor receptor signaling pathway) PMID:29869981; IBA
- MBD-like (Methyl-CpG binding domain protein-like): involved in, IDA PMID:10982856; IDA PMID:11606202
- Paris (Parkin Interacting Substrate): involved in, IMP (has input srl) PMID:32138754; IEA
- Rbf (Retinoblastoma-family protein): involved in, NAS PMID:15545624
- mael (maelstrom): involved in, IDA PMID:19758565; IDA (has input mir-7; part of regulation of miRNA-mediated gene silencing) PMID:19758565
- BigH1 (Histone H1 variant BigH1): involved in, IMP PMID:24055651
- ovo (ovo): involved in, IMP PMID:10648246
- sd (scalloped): involved in, IGI with yki PMID:23725764
- ph-d (polyhomeotic distal): involved in, IMP PMID:21177970; NAS PMID:28778878; IBA
- CG8677 (uncharacterized protein): involved in, ISS PMID:11944984
- cry (cryptochrome): involved in, IMP PMID:16527739; IBA
- CG16779 (uncharacterized protein): involved in, IBA; IEA
- Sin3A (Sin3A): involved in, TAS PMID:10920384; IEP PMID:11080159; IMP PMID:12865422; IEA
- hry (hairy): involved in, IDA PMID:7768186; IDA PMID:8649374
- stwl (stonewall): involved in, IDA PMID:19056684
- Cipc (Clock interacting protein circadian): involved in, IMP PMID:34331859
- Pcl (Polycomblike): involved in, IDA PMID:12697833; IDA PMID:7956837
- fs(1)h (female sterile (1) homeotic): involved in, IMP PMID:18264999
- C15 (C15): involved in, IMP PMID:15733670
- Asx (Additional sex combs): involved in, NAS PMID:9477319
- EcR (Ecdysone receptor): involved in, TAS PMID:10920384
- Rbf2 (Retinoblastoma-family protein 2): involved in, NAS PMID:15545624
- chm (chameau): involved in, TAS PMID:12815720
- Myb (Myb oncogene-like): involved in, NAS PMID:15545624
- Scm (Sex comb on midleg): involved in, IDA (has input Ubx; part of heterochromatin formation) PMID:21278366; IBA
- alien (alien): involved in, IDA PMID:10207062
- phol (pleiohomeotic like): involved in, IDA PMID:16618800
- su(Hw) (suppressor of Hairy wing): involved in, IMP PMID:11114171; IMP PMID:7916729; IEA
- Elba2 (Early boundary activity 2): involved in, IDA PMID:25561495
- pum (pumilio): involved in, TAS PMID:12655640
- lin-52 (lin-52): involved in, NAS PMID:15545624
- Pc (Polycomb): involved in, IMP PMID:21177970; NAS PMID:28778878
- Ssb-c31a (Single stranded-binding protein c31A): involved in, IDA PMID:8559667
- Gug (Grunge): involved in, IDA PMID:11792320; IDA PMID:24385484
- mrt (martik): involved in, IDA PMID:30208321
- E(bx) (Enhancer of bithorax): involved in, IGI with mrt PMID:30208321; IEA
- Hsf (Heat shock factor): involved in, IGI with Trl PMID:19129218; IMP PMID:19129218
- Ubx (Ultrabithorax): involved in, IMP PMID:2567632
- Trl (Trithorax-like): involved in, IGI with Hsf PMID:19129218
- pan (pangolin): involved in, IMP PMID:9118222; IEA
- NC2beta (Negative Cofactor 2beta): involved in, IDA PMID:11062130

Genes annotated directly: involved in, IEA (22):
- Vhl (von Hippel-Lindau)
- acj6 (abnormal chemosensory jump 6)
- nab (nab)
- Pdcd4 (Programmed cell death 4)
- Sap30 (SIN3-associated polypeptide 30)
- shn (schnurri)
- Tob (Transducer of ERBB2)
- CG8569 (uncharacterized protein)
- rept (reptin)
- CG5446 (uncharacterized protein)
- Pits (Protein interacting with Ttk69 and Sin3A)
- DMAP1 (DNA methyltransferase 1 associated protein 1)
- Mybbp1A (MYB binding protein 1a)
- TH1 (TH1)
- Zmynd8 (Zinc finger MYND-type containing 8)
- CG3815 (uncharacterized protein)
- Smr (Smrter)
- CG13293 (uncharacterized protein)
- NELF-B (NELF-B)
- Uxt (Uxt prefoldin-like subunit)
- zfh1 (Zn finger homeodomain 1)
- Elba1 (Early boundary activity 1)

Genes annotated directly: involved in, IBA (13):
- CG9776 (uncharacterized protein)
- l(3)mbt (lethal (3) malignant brain tumor)
- noc (no ocelli)
- Sirt1 (Sirtuin 1)
- JMJD5 (Jumonji domain containing 5)
- elB (elbow B)
- jub (Ajuba LIM protein)
- Lint-O (L(3)mbt interactor in ovarian somatic cells)
- twz (tiwaz)
- Hers (Histone gene-specific Epigenetic Repressor in late S phase)
- Samuel (SAM-motif ubiquitously expressed punctatedly localized protein)
- mTerf3 (mitochondrial transcription termination factor 3)
- Bap111 (Brahma associated protein 111kD)

Genes annotated directly: involved in, ISS (13):
- bowl (brother of odd with entrails limited)
- CG12384 (uncharacterized protein)
- CG13287 (uncharacterized protein)
- CG6254 (uncharacterized protein)
- drm (drumstick)
- Eip78C (Ecdysone-induced protein 78C)
- Fer3 (48 related 3)
- Hmx (H6-like-homeobox)
- Kdm4A (Lysine demethylase 4A)
- Kdm4B (Lysine demethylase 4B)
- L (Lobe)
- NO66 (Nucleolar protein 66)
- sug (sugarbabe)

Complexes and other annotated entities (5):
- drEAM transcriptional repressor complex, Rbf variant: involved in, NAS PMID:15545624
- drEAM transcriptional repressor complex, Rbf2 variant: involved in, NAS PMID:15545624
- PHO transcriptional repressor complex, PHO variant: involved in, IDA PMID:16618800
- PHO transcriptional repressor complex, PHOL variant: involved in, IDA PMID:16618800
- Polycomb repressive complex 1, Psc variant: involved in, NAS PMID:28778878

Further genes annotated to more specific terms (184):
grn Dfd chn lz hb bin3 Vsx2 dve Phs CG12605 scrt abd-A salr sens ich Med en GATAd btd esc Blimp-1 SoxN Sox21a Sap130 E(spl)m5-HLH
Nelf-E CG9932 E(spl)mgamma-HLH CG18262 E(spl)m7-HLH CG10321 E(spl)mdelta-HLH CG1233 HDAC4 snRNA:7SKa nerfin-1 CG43689 Art1 CG4872 Set8 CG14220 nerfin-2 cbt slp1 CG4709 tgo mirr ss fu CG12299
spt4 ab tou BHD l(2)gd1 slou vri hkb Brms1 Rh6 opa LKRSDH Eip75B tll CG12236 brk Maf1 Jarid2 D CG11398 CG14073 CG31224 indra CG32767 klu
Max Nelf-A eyg vnd dar1 br E(spl)m8-HLH Hexim Larp7 uri abo Mnt CG12909 Antp ind CG7368 simj G9a Coop CG4360 dpn jing asf1 Sidpn CG7987
mid repo Hesr CG14655 eve gt stc ct Hel89B oc pros CG3065 Vsx1 Hey HGTX CG17568 B-H2 srp Chi fkh Isha E2f1 Sox14 Mad H
sens-2 arm Zif ci MEP-1 CG7691 CG1620 toe svp CG10631 CG3847 E(spl)m3-HLH CG11902 lmd escl cic CG12071 cwo CG45071 CG1529 ftz CG43347 Sirt6 Hr96 net
pad CG1024 Su(z)2 bi CG42741 Mgtor cos foxo Spt5 CG2120 CREG CG11247 GATAe Clk tio seq Hr3 Sox21b lncRNA:CR43356 sbb retn Prdm13 TfAP-2 lncRNA:SMRG wuc
lbe Wdr82 dsf polybromo fuss CG1663 Oamb MTA1-like E(spl)mbeta-HLH

GO term: negative regulation of DNA-templated transcription
Any process that stops, prevents, or reduces the frequency, rate or extent of cellular DNA-templated transcription.
Identifier: GO:0045892
Synonyms: down regulation of transcription, DNA-dependent; down-regulation of transcription, DNA-dependent; downregulation of transcription, DNA-dependent; negative regulation of cellular transcription, DNA-dependent; negative regulation of transcription, DNA-dependent; negative regulation of transcription, DNA-templated
Parent terms: is a regulation of DNA-templated transcription; is a negative regulation of RNA biosynthetic process
Regulates: negatively regulates DNA-templated transcription
Child terms with annotated genes: negative regulation of transcription by RNA polymerase II (242); negative regulation of transcription by RNA polymerase I (4); negative regulation of transcription by RNA polymerase III (2); negative regulation of DNA-templated transcription, elongation (15); negative regulation of mitochondrial transcription (1); negative regulation of DNA-templated transcription initiation (1)
